Angiofibroma
Homo sapiens, Rat Genome Database disease ontology annotations

A benign neoplasm of fibrous tissue in which there are numerous small and large, frequently dilated, vascular channels. (Stedman, 25th ed)

Identifier: DOID:9000915
Synonyms: Angiofibromas
Parent terms: is a Vascular Tissue Neoplasms
Evidence codes: IAGP association of genotype and phenotype

Genes annotated directly (5):
- CTNNB1 (catenin beta 1): IAGP from ClinVar PMID:11943721; IAGP from ClinVar PMID:25741868
- FLCN (folliculin): IAGP from ClinVar PMID:12204536
- MEN1 (menin 1): IAGP from ClinVar
- TSC1 (TSC complex subunit 1): IAGP from ClinVar PMID:25741868
- TSC2 (TSC complex subunit 2): IAGP from ClinVar PMID:18414213
